Transcription factor: ZNF569 (zinc finger protein 569)
Species: Homo sapiens
Database: ChEA3 tissue library, ovary
Content: genes co-expressed with the factor in samples of this tissue

Co-expressed genes (300):
RP11-10F11.3, PFN2, CAV1, COMMD2, ZNF729, CTC-457E21.5, ZNF723, CTD-2285G11.1, CTC-457E21.4, RP11-570J4.1, ZNF260, VN1R87P, ZNF542P, MAMDC2, RP11-328P23.3, COPS8P3, PARVA, RBM22P3, VN1R93P, CAV2, RP11-420K14.1, SLC25A36P1, PPP1R2P4, CTD-2561J22.3, ZNF582,
RP11-1365D11.1, KRT4, VN1R84P, RP11-295P22.2, RP3-369A17.2, WWTR1, SET, VN1R88P, RNF13, RP11-27I1.4, ZNF571, PSMD5, ABCA11P, RP11-1217F2.22, EIF5, ZFP91, ZNF781, ZNF699, HNRNPCP7, RP11-586K12.13, DNM1L, ZUP1, ZNF420, ZFP28, GNG12,
CTD-2528L19.3, SNAPC1, RP11-760D2.10, TMX2P1, ZNF573, PLSCR4, ADNP2, CFAP97, EIF4G2, ZNF879, PRKAR1A, TSN, ULBP1, CTNNA1, ZNF726, RP11-665E10.1, CLTC, GSPT1, VPS35, ZNF607, AP3S1, EFEMP1, SEPTIN2, BNIP3P26, SPIN1,
BNIP2, TTBK2, RPAP3, AGPS, HMG20A, RP1-186E20.1, CEP20, FGF2, API5, SLC71A2, CTD-2666L21.1, RP11-420K14.2, MTMR9, ELMOD2, IARS1, ZNF730, QKI, ZNF410, UBE2Q2, ZNF209P, SYT16, PBK, NAE1, RP11-420K14.3, ZNF529,
MELK, ELAC1, NEDD1, FTSJ1, APIP, VAMP3, UBTD2, USP38, HDAC2, SMARCE1, COPS2, VN1R80P, RAD17, RP11-187C18.3, ADAM10, GNAQ, ACSL3, FAM169A, NRG1, AAGAB, TWSG1, ZNF137P, RAP1GDS1, CDC23, PTAR1,
USP47, SOCS6, NUDT21, PSMA1, VCP, FAR1, TRIML1, TRAPPC13, MAPK6, RP11-235D19.4, RP11-340I6.11, RBM18, DIMT1, CCDC68, DDX50, RBBP9, RHOT1, CTC-352P4.1, H1-6, RFK, ATMIN, ABITRAM, TMED7, TSTD2, HPF1,
ZNF849P, RWDD4, TXNL1, XRCC5, FECH, MED21, ZNF354C, ZNF816, XRCC6, GLO1, INTS14, IFT52, ZNF528, ATG5, RP11-146E23.2, AC093716.1, ZFP30, CNOT7, CDK17, HAUS1, TWF1, CDCA2, VN1R42P, CGGBP1, CYB5B,
PHKG1P4, XPOT, SMARCAD1, ISCA1P4, SCYL2, LRIF1, TMTC3, TLCD4-RWDD3, NAA35, TCEA1, GNAI3, POLR2B, PSMD1, ORC3, LZIC, CAPRIN1, UBAP1, ASNSD1, CCNC, IBTK, KPNB1, CTD-2561J22.2, RAB14, VN1R85P, RAD23B,
AC093787.1, SH3GL3, RP11-382A20.3, RRP1B, MRPL42P4, GTF2H1, CMTR2, TCP1, CEP78, CTCF, ANKRD40, TSPAN2, ABCD3, CCNT1, LCA5, ZBTB6, YARS2, MCMBP, FKTN, MTNAP1, CDC27, CPSF4L, C19orf18, BLTP3B, ZNF98,
CAST, DENR, HCFC2, ZNF606, ANXA2, FAM199X, HSPA14, BUB1B, VTA1, MFF, PGBD1, ZNF182, DCLRE1A, PALS1, ANO6, PRKRA, GALNT10, C10orf105, ZKSCAN8P2, DCPH1, PARD3, CTD-3018O17.5, RSPRY1, AL022067.1, MFAP3L,
RP1-288M22.1, SUV39H2, COMMD3-BMI1, ZNF468, EXOC5, DDX3X, FCF1P2, TMX3, ZDHHC2, KATNA1, CBR4, EIF1AX, ETF1, WSB2, AGFG1, RALB, CTD-2287O16.3, DNAJA2, ZNF391, TIMP2, EIF2AK4, FBXO28, SLK, CARNMT1, RPF2,
CCT2, NCOA4, AC006116.27, SC5D, LYSMD3, KTN1, RP11-447G11.1, ICMT, DNAJC25-GNG10, TTK, ZKSCAN8P1, PEX3, PIP5K1A, TMEM245, KARS1, RP5-878I13.2, CCDC25, VN1R81P, MSANTD4, SNX6P1, CMPK1, ZNF281, KNSTRN, MRPS35, HSD17B12
